regulation of cartilage development
Homo sapiens, miEAA, miRPathDB GO Biological process mature

microRNAs (13):
- hsa-miR-200c-3p
- hsa-miR-218-5p
- hsa-miR-205-5p
- hsa-miR-125b-1-3p
- hsa-miR-155-5p
- hsa-miR-21-5p
- hsa-miR-138-5p
- hsa-miR-181a-5p
- hsa-miR-1277-5p
- hsa-miR-5011-5p
- hsa-miR-190a-3p
- hsa-miR-199a-5p
- hsa-miR-3162-3p
